Ganglioside GT3 (d18:1/24:0)
Homo sapiens, Harmonizome dataset HMDB Metabolites of Enzymes

Link: http://www.hmdb.ca/metabolites/HMDB12077
Set type: metabolite
Association: protein-metabolite associations by manual literature curation
Measurement: association by literature curation

Genes (39):
- CD1D (CD1d molecule)
- PIGB (phosphatidylinositol glycan anchor biosynthesis class B)
- NPC2 (NPC intracellular cholesterol transporter 2)
- PIGZ (phosphatidylinositol glycan anchor biosynthesis class Z (Gwada blood group))
- PIGH (phosphatidylinositol glycan anchor biosynthesis class H)
- CD1C (CD1c molecule)
- PIGY (phosphatidylinositol glycan anchor biosynthesis class Y)
- PIGL (phosphatidylinositol glycan anchor biosynthesis class L)
- GM2A (ganglioside GM2 activator)
- PIGU (phosphatidylinositol glycan anchor biosynthesis class U)
- GBA2 (glucosylceramidase beta 2)
- PIGW (phosphatidylinositol glycan anchor biosynthesis class W)
- GLTP (glycolipid transfer protein)
- PIGQ (phosphatidylinositol glycan anchor biosynthesis class Q)
- PIGO (phosphatidylinositol glycan anchor biosynthesis class O)
- PIGA (phosphatidylinositol glycan anchor biosynthesis class A)
- PIGN (phosphatidylinositol glycan anchor biosynthesis class N)
- CPTP (ceramide-1-phosphate transfer protein)
- PIGM (phosphatidylinositol glycan anchor biosynthesis class M)
- CD1E (CD1e molecule)
- GBGT1 (globoside alpha-1,3-N-acetylgalactosaminyltransferase 1 (FORS blood group))
- B3GNT5 (UDP-GlcNAc:betaGal beta-1,3-N-acetylglucosaminyltransferase 5)
- CD1A (CD1a molecule)
- PIGT (phosphatidylinositol glycan anchor biosynthesis class T)
- CD1B (CD1b molecule)
- PIGV (phosphatidylinositol glycan anchor biosynthesis class V)
- GPAA1 (glycosylphosphatidylinositol anchor attachment 1)
- PIGF (phosphatidylinositol glycan anchor biosynthesis class F)
- GLTPD2 (glycolipid transfer protein domain containing 2)
- PIGG (phosphatidylinositol glycan anchor biosynthesis class G (EMM blood group))
- B3GALT5 (beta-1,3-galactosyltransferase 5)
- PIGC (phosphatidylinositol glycan anchor biosynthesis class C)
- PLEKHA8 (pleckstrin homology domain containing A8)
- PIGK (phosphatidylinositol glycan anchor biosynthesis class K)
- PLEKHA8P1 (pleckstrin homology domain containing A8 pseudogene 1)
- PIGX (phosphatidylinositol glycan anchor biosynthesis class X)
- PIGS (phosphatidylinositol glycan anchor biosynthesis class S)
- PIGP (phosphatidylinositol glycan anchor biosynthesis class P)
- LBP (lipopolysaccharide binding protein)
